# Abnormal peritoneum morphology

Organism: Homo sapiens
Source: Human Phenotype Ontology gene annotations

An abnormality of the peritoneum.

Genes with this phenotype in their diseases (9):
- NAB2 (NGFI-A binding protein 2): Solitary fibrous tumor (ORPHA:2126, very rare)
- STAT6 (signal transducer and activator of transcription 6): Solitary fibrous tumor (ORPHA:2126, very rare)
- HLA-DRB1 (major histocompatibility complex, class II, DR beta 1): Follicular lymphoma (ORPHA:545, occasional)
- BCL2 (BCL2 apoptosis regulator): Follicular lymphoma (ORPHA:545, occasional)
- EWSR1 (EWS RNA binding protein 1): Desmoplastic small round cell tumor (ORPHA:83469, very frequent)
- IGH (immunoglobulin heavy locus): Follicular lymphoma (ORPHA:545, occasional)
- WT1 (WT1 transcription factor): Desmoplastic small round cell tumor (ORPHA:83469, very frequent)
- BCL6 (BCL6 transcription repressor): Follicular lymphoma (ORPHA:545, occasional)
- ELP1 (elongator acetyltransferase complex subunit 1): Familial dysautonomia (ORPHA:1764, occasional)

Further genes annotated to more specific terms (61):
ACTN4, ANKFY1, ANLN, APOL1, ARHGAP24, ARHGDIA, AVIL, BRCA1, BRCA2, CALR, CD2AP, CDC45, CDKN2A, CFB, COL4A3, COQ8B, CRB2, DAAM2, ELANE, EMP2, F10, F5, FOCAD, GAPVD1, INF2,
JAK2, KANK2, KRAS, LAMA5, MAGI2, MEFV, MVK, MYH11, MYO1E, NCF2, NPHS1, NPHS2, NUP107, NUP133, NUP160, NUP205, NUP37, NUP85, NUP93, PALB2, PALLD, PAX2, PDCD1, PI4KA, PLCE1,
PTPRO, RABL3, SERPINE1, SLC29A3, SMAD4, TBC1D8B, TNFRSF1A, TP53, TRAF3, TRPC6, TTC7A

Identifier: HP:0002585
Synonyms: Abnormality of the peritoneum
Parent terms: is a Abnormality of the abdominal organs
Child terms with annotated genes: Peritonitis (48); Retroperitoneal fibrosis (1); Hemoperitoneum (2); Peritoneal abscess (12)
